Disease: Ascites
Species: Homo sapiens
Database: DisGeNET, all sources
UMLS: C0003962
Class: Disease or Syndrome

Score 0.3 or more (1):
CHRM3

Score 0.1 to 0.3 (85):
- CNR1 (cannabinoid receptor 1)
- SLC17A5 (solute carrier family 17 member 5)
- SPP1 (secreted phosphoprotein 1)
- BMP2 (bone morphogenetic protein 2)
- BUB1 (BUB1 mitotic checkpoint serine/threonine kinase)
- BUB1B (BUB1 mitotic checkpoint serine/threonine kinase B)
- C1QA (complement C1q A chain)
- C1R (complement C1r)
- SCARB2 (scavenger receptor class B member 2)
- CFTR (CF transmembrane conductance regulator)
- CD55 (CD55 molecule (Cromer blood group))
- DGUOK (deoxyguanosine kinase)
- DNASE1L3 (deoxyribonuclease 1L3)
- ERCC4 (ERCC excision repair 4, endonuclease catalytic subunit)
- EWSR1 (EWS RNA binding protein 1)
- F5 (coagulation factor V)
- FAH (fumarylacetoacetate hydrolase)
- FLI1 (Fli-1 proto-oncogene, ETS transcription factor)
- FSHR (follicle stimulating hormone receptor)
- GBA1 (glucosylceramidase beta 1)
- GBE1 (1,4-alpha-glucan branching enzyme 1)
- GPR35 (G protein-coupled receptor 35)
- GUSB (glucuronidase beta)
- HFE (homeostatic iron regulator)
- SP110 (SP110 nuclear body protein)
- RBPJ (recombination signal binding protein for immunoglobulin kappa J region)
- IL12A (interleukin 12A)
- IL12RB1 (interleukin 12 receptor subunit beta 1)
- INHBA (inhibin subunit beta A)
- IRAK1 (interleukin 1 receptor associated kinase 1)
- IRF5 (interferon regulatory factor 5)
- JAK2 (Janus kinase 2)
- LBR (lamin B receptor)
- LIPA (lipase A, lysosomal acid type)
- MEFV (MEFV innate immunity regulator, pyrin)
- MST1 (macrophage stimulating 1)
- MYBPC3 (myosin binding protein C3)
- NEU1 (neuraminidase 1)
- NOTCH1 (notch receptor 1)
- NPHS1 (NPHS1 adhesion molecule, nephrin)
- POU2AF1 (POU class 2 homeobox associating factor 1)
- PRKAR1A (protein kinase cAMP-dependent type I regulatory subunit alpha)
- PRKCSH (PRKCSH beta subunit of glucosidase II)
- PRSS1 (serine protease 1)
- SPIB (Spi-B transcription factor)
- SPINK1 (serine peptidase inhibitor Kazal type 1)
- STAT4 (signal transducer and activator of transcription 4)
- TCF4 (transcription factor 4)
- TFAM (transcription factor A, mitochondrial)
- TSC1 (TSC complex subunit 1)
- TSC2 (TSC complex subunit 2)
- VEGFA (vascular endothelial growth factor A)
- WT1 (WT1 transcription factor)
- BUB3 (BUB3 mitotic checkpoint protein)
- TRIP13 (thyroid hormone receptor interactor 13)
- ADAMTS3 (ADAM metallopeptidase with thrombospondin type 1 motif 3)
- CEP57 (centrosomal protein 57)
- PIEZO1 (piezo type mechanosensitive ion channel component 1 (Er blood group))
- TNFSF15 (TNF superfamily member 15)
- FARSB (phenylalanyl-tRNA synthetase subunit beta)
- USP18 (ubiquitin specific peptidase 18)
- CTRC (chymotrypsin C)
- VPS13A (vacuolar protein sorting 13 homolog A)
- TNPO3 (transportin 3)
- OSTM1 (osteoclastogenesis associated transmembrane protein 1)
- PRKAG2 (protein kinase AMP-activated non-catalytic subunit gamma 2)
- SOX18 (SRY-box transcription factor 18)
- DLL4 (delta like canonical Notch ligand 4)
- AGGF1 (angiogenic factor with G-patch and FHA domains 1)
- MRPS22 (mitochondrial ribosomal protein S22)
- ARHGAP31 (Rho GTPase activating protein 31)
- WDR35 (WD repeat domain 35)
- DOCK6 (dedicator of cytokinesis 6)
- FAM111A (FAM111 trypsin like peptidase A)
- ALG8 (ALG8 alpha-1,3-glucosyltransferase)
- MMEL1 (membrane metalloendopeptidase like 1)
- FAT4 (FAT atypical cadherin 4)
- RHBDF2 (rhomboid 5 homolog 2)
- ALG9 (ALG9 alpha-1,2-mannosyltransferase)
- PLVAP (plasmalemma vesicle associated protein)
- DIS3L2 (DIS3 like 3'-5' exoribonuclease 2)
- CCBE1 (collagen and calcium binding EGF domains 1)
- ARL6IP6 (ARF like GTPase 6 interacting protein 6)
- TAPT1 (transmembrane anterior posterior transformation 1)
- EOGT (EGF domain specific O-linked N-acetylglucosamine transferase)

Score below 0.1, mostly text-mined (112):
ALB IL6 TNF MUC16 CEACAM5 ERBB2 IL10 PAPPA TP53 KLK5 AHR ALK AQP1 AQP2 BRCA2 CDKN2A CDX2 CEACAM8 CLDN7 CRP CST2 CST5 CST6 DPP4 TSC22D3
F2 FGF3 FGFR2 GPI GPR4 CXCR3 HRAS HSPA1A HSPA1B IL1A IL1B IL2 IL4 IMPA1 CXCL10 KLRC1 KIF22 KRAS LCN2 LEP LIF LYZ MCAM MCL1 MMP9
MPO MT-CO2 MUC2 MYC ODC1 PTGS2 NECTIN2 RAB27B RB1 RELA REN CCL2 XCL1 CXCL12 SNCG SOD1 STAT3 SYT1 TERF2 TGFB1 TGFBI TGFBR2 CLDN5 TNFRSF1B TTR
TYMS UQCRFS1 VWF CXCR4 HMGA2 ARID1A BRAP PDE5A BECN1 TNFSF10 PROM1 ARHGEF1 TBPL1 KLK4 TUBB3 NDRG1 SEMA4D KLRK1 SMUG1 NAAA ATAD2 OBP2A PLA1A CEP55 BMAL2
CHPT1 GORASP1 MRPL40 WNK1 DHDDS SLC25A21 ARSI MIR182 CCR2 HOTAIRM1 KLRC4-KLRK1 MTCO2P12
